# DLCT6b_112, allen brain

Organism: Homo sapiens
Source: Human Reference Atlas ASCT+B tables
Organ: allen brain
References: Siletti, Kimberly et al. 2022. "Transcriptomic diversity of cell types across the adult human brain." bioRxiv. https://doi.org/10.1101/2022.10.12.511898; https://doi.org/10.1101/2022.10.12.511898

Gene markers (3):
MSC-AS1, RP11-467L24.1, SULF1

Located in: cerebral cortex
